Structure: brown fat (part 2 of 2)
Species: Mus musculus
Database: Alliance of Genome Resources curated wild-type expression
Identifier: EMAPA:19209
Parent terms: part of skin; part of adipose tissue
Aspect: anatomical structure

Genes expressed here, continued:
- Lpp: (TS28, knock-in reporter) PMID:24194600
- Lrrc8a: (TS28, knock-in reporter) PMID:24194600
- Lum: (TS28, knock-in reporter) PMID:24194600
- M6pr: (TS25, RNA in situ) PMID:1319896
- Map3k10: (TS28, knock-in reporter) PMID:24194600
- Map3k8: (TS28, knock-in reporter) PMID:24194600
- Map4k4: (TS23, RT-PCR) PMID:32629174; (TS27, RT-PCR) PMID:32629174
- Mapkapk2: (TS28, knock-in reporter) PMID:24194600
- Marchf3: (TS28, knock-in reporter) PMID:24194600
- Mars2: (TS28, knock-in reporter) PMID:24194600
- Mb: (TS24, RT-PCR) PMID:20660060; (TS25, RT-PCR) PMID:20660060; 1 more
- Mbd6: (TS28, knock-in reporter) PMID:24194600
- Mc2r: (TS28, RT-PCR) PMID:17170082
- Mcam: (TS28, knock-in reporter) PMID:24194600
- Mdh1: (TS22, RT-PCR) PMID:31693883; (TS24, RT-PCR) PMID:31693883; 3 more
- Mdp1: (TS28, knock-in reporter) PMID:24194600
- Med1: (TS23, RNA in situ) PMID:9708794
- Med11: (TS28, knock-in reporter) PMID:24194600
- Mepe (matrix extracellular phosphoglycoprotein with ASARM motif (bone)): (TS28, RT-PCR) PMID:12421822
- Mettl28: (TS28, knock-in reporter) PMID:24194600
- Micos13: (TS28, knock-in reporter) PMID:24194600
- Mid1ip1 (Mid1 interacting protein 1 (gastrulation specific G12-like (zebrafish))): (TS28, knock-in reporter) PMID:24194600
- Mif4gd: (TS28, knock-in reporter) PMID:24194600
- Mir7-1: (TS28, northern) PMID:29887379
- Mir7-2: (TS28, northern) PMID:29887379
- Mitf: (TS28, RT-PCR) PMID:12652657
- Mki67: (TS26, immunohistochemistry) PMID:18188184
- Mlx: (TS28, knock-in reporter) PMID:24194600
- Mob2: (TS28, knock-in reporter) PMID:24194600
- Mpzl1: (TS28, knock-in reporter) PMID:24194600
- Mrm3: (TS28, knock-in reporter) PMID:24194600
- Mrpl18: (TS28, knock-in reporter) PMID:24194600
- Mrpl47: (TS28, knock-in reporter) PMID:24194600
- Mrpl51: (TS28, knock-in reporter) PMID:24194600
- Mrpl54: (TS28, RT-PCR) PMID:25863250
- Mrps25: (TS28, knock-in reporter) PMID:24194600
- Msrb2: (TS26, RT-PCR) PMID:20660060; (TS24, RT-PCR) PMID:20660060; 1 more
- mt-Co1: (TS27, western) PMID:11940593; (TS24, western) PMID:11940593; 5 more
- Mtch2: (TS28, knock-in reporter) PMID:24194600
- Mtmr3: (TS28, knock-in reporter) PMID:24194600
- Myh1 (myosin, heavy polypeptide 1, skeletal muscle, adult): (TS28, RT-PCR) PMID:24876128
- Myh3: (TS26, RT-PCR) PMID:33732701
- Myh4: (TS28, RT-PCR) PMID:24876128
- Myh6: (TS28, RT-PCR) PMID:24876128
- Myh8: (TS26, RT-PCR) PMID:33732701
- Mylip: (TS28, knock-in reporter) PMID:24194600
- Myod1: (TS24, RT-PCR) PMID:31693883; (TS22, RT-PCR) PMID:31693883; 1 more
- Myog: (TS26, RT-PCR) PMID:33732701
- Myorg: (TS28, knock-in reporter) PMID:24194600
- Myot (myotilin): (TS28, RT-PCR) PMID:24876128
- Nampt: (TS28, knock-in reporter) PMID:24194600
- Ncald: (TS28, knock-in reporter) PMID:24194600
- Ncoa1: (TS28, knock-in reporter) PMID:24194600
- Ndn: (TS24, knock-in reporter) PMID:10508517
- Ndufa2: (TS28, RT-PCR) PMID:25863250
- Ndufa3: (TS28, RT-PCR) PMID:25863250
- Ndufa5: (TS28, RT-PCR) PMID:25863250
- Ndufb2: (TS28, RT-PCR) PMID:25863250
- Ndufb7: (TS28, RT-PCR) PMID:25863250
- Ndufs1: (TS28, knock-in reporter) PMID:24194600
- Ndufv1: (TS28, knock-in reporter) PMID:24194600
- Nedd4: (TS28, knock-in reporter) PMID:24194600
- Nek7: (TS28, knock-in reporter) PMID:24194600
- Nfe2l2: (TS23, RNA in situ) PMID:8943040
- Nfia: (TS24, RNA in situ) PMID:9056636
- Nfil3: (TS28, knock-in reporter) PMID:24194600
- Nid1: (TS25, immunohistochemistry) PMID:12243745
- Nid2: (TS25, immunohistochemistry) PMID:12243745
- Nisch: (TS28, knock-in reporter) PMID:24194600
- Nnmt: (TS26, RT-PCR) PMID:33732701
- Noc4l: (TS28, RT-PCR) PMID:28012024
- Nop10: (TS28, knock-in reporter) PMID:24194600
- Notch3: (TS28, knock-in reporter) PMID:24194600
- Nova1: (TS27, RT-PCR) PMID:27535496
- Nr1d1: (TS28, knock-in reporter) PMID:24194600
- Nr3c1: (TS28, RT-PCR) PMID:30698747
- Nr6a1: (TS28, knock-in reporter) PMID:24194600
- Nrf1 (nuclear respiratory factor 1): (TS26, northern) PMID:11940593; (TS25, northern) PMID:11940593; 1 more
- Nrg4: (TS28, RT-PCR) PMID:29317193
- Ntn4: (TS28, knock-in reporter) PMID:24194600
- Ntrk3: (TS26, RT-PCR) PMID:18719589; (TS25, RNA in situ) PMID:8223273; 1 more
- Nudt14: (TS28, knock-in reporter) PMID:24194600
- Nup62: (TS28, knock-in reporter) PMID:24194600
- Nxn: (TS28, knock-in reporter) PMID:24194600
- Odc1: (TS28, knock-in reporter) PMID:24194600
- Ogdh: (TS24, RT-PCR) PMID:31693883; (TS25, RT-PCR) PMID:31693883; 3 more
- Oip5os1: (TS28, RT-PCR) PMID:29887379
- Otub1: (TS28, western) PMID:34793600
- Oxtr: (TS28, knock-in reporter) PMID:24194600
- P3h1: (TS28, knock-in reporter) PMID:24194600
- Pald1: (TS28, knock-in reporter) PMID:22354871
- Pank3: (TS28, knock-in reporter) PMID:24194600
- Paqr7: (TS28, knock-in reporter) PMID:24194600
- Parp16: (TS28, knock-in reporter) PMID:24194600
- Pax7: (TS23, RT-PCR) PMID:31693883; (TS22, RT-PCR) PMID:31693883; 1 more
- Pcdh18: (TS28, knock-in reporter) PMID:24194600
- Pcgf1: (TS28, knock-in reporter) PMID:24194600
- Pcgf2: (TS28, knock-in reporter) PMID:24194600
- Pck1: (TS27, northern) PMID:11940593; (TS25, northern) PMID:11940593; 2 more
- Pcnx3: (TS28, knock-in reporter) PMID:24194600
- Pcx: (TS28, knock-in reporter) PMID:24194600; (TS24, RT-PCR) PMID:31693883; 4 more
- Pde3b: (TS28, knock-in reporter) PMID:24194600
- Pde8a: (TS28, knock-in reporter) PMID:24194600
- Pdgfa: (TS28, knock-in reporter) PMID:25166724; (TS25, knock-in reporter) PMID:25166724
- Pdgfra: (TS24, immunohistochemistry) PMID:33732701; (TS26, RT-PCR) PMID:33732701
- Pdk4: (TS28, knock-in reporter) PMID:24194600
- Peli1: (TS28, knock-in reporter) PMID:24194600
- Pex26: (TS28, knock-in reporter) PMID:24194600
- Pfdn6: (TS28, knock-in reporter) PMID:24194600; (TS28, RT-PCR) PMID:25863250
- Pgs1: (TS28, knock-in reporter) PMID:24194600
- Phc3 (polyhomeotic 3): (TS28, knock-in reporter) PMID:24194600
- Phka2: (TS28, knock-in reporter) PMID:24194600
- Phkg2: (TS28, knock-in reporter) PMID:24194600
- Phpt1: (TS28, knock-in reporter) PMID:24194600
- Phtf1: (TS28, knock-in reporter) PMID:24194600
- Pibf1: (TS28, knock-in reporter) PMID:24194600
- Pigq: (TS28, knock-in reporter) PMID:24194600
- Pink1: (TS28, knock-in reporter) PMID:24194600
- Pkn1 (protein kinase N1): (TS28, knock-in reporter) PMID:24194600
- Plat (plasminogen activator, tissue): (TS28, knock-in reporter) PMID:24194600
- Plcb4: (TS28, knock-in reporter) PMID:24194600
- Plin1: (TS27, immunohistochemistry) PMID:23805974; (TS26, western) PMID:27185876; 10 more
- Plin4: (TS28, knock-in reporter) PMID:24194600
- Plin5: (TS24, RT-PCR) PMID:31693883; (TS26, RT-PCR) PMID:31693883; 3 more
- Plp1: (TS28, RT-PCR) PMID:9253653
- Plpp6: (TS28, knock-in reporter) PMID:24194600
- Pmepa1: (TS28, knock-in reporter) PMID:24194600
- Pnpla2: (TS26, RT-PCR) PMID:33732701
- Pom121: (TS28, knock-in reporter) PMID:24194600
- Postn: (TS28, knock-in reporter) PMID:24194600
- Ppara: (TS25, RT-PCR) PMID:20660060; (TS25, northern) PMID:11940593; 12 more
- Ppard: (TS26, northern) PMID:11940593; (TS25, northern) PMID:11940593; 1 more
- Pparg: (TS27, western) PMID:33888555; (TS28, western) PMID:33888555; 16 more
- Ppargc1a: (TS28, RT-PCR) PMID:32035087; (TS28, RT-PCR) PMID:24876128; 11 more
- Ppargc1b: (TS24, RT-PCR) PMID:20660060; (TS26, RT-PCR) PMID:20660060; 1 more
- Ppp1r35: (TS28, knock-in reporter) PMID:24194600
- Ppp1r9b: (TS28, knock-in reporter) PMID:24194600
- Ppp6r2: (TS28, knock-in reporter) PMID:24194600
- Pptc7: (TS28, knock-in reporter) PMID:24194600
- Prdm16: (TS22, RT-PCR) PMID:31693883; (TS25, RT-PCR) PMID:20660060; 5 more
- Prelp: (TS28, knock-in reporter) PMID:24194600
- Prkab1: (TS28, knock-in reporter) PMID:24194600
- Prkaca: (TS24, RNA in situ) PMID:8794865
- Prkar2b: (TS24, RNA in situ) PMID:8794865
- Prkci: (TS24, RNA in situ) PMID:16931174
- Prkcq: (TS28, knock-in reporter) PMID:24194600
- Prkd1: (TS26, RT-PCR) PMID:20660060; (TS24, RT-PCR) PMID:20660060; 1 more
- Prpf18: (TS28, knock-in reporter) PMID:24194600
- Prpf6: (TS28, knock-in reporter) PMID:24194600
- Prss8: (TS28, RT-PCR) PMID:20152175
- Psen1 (presenilin 1): (TS28, knock-in reporter) PMID:24194600
- Psmb3: (TS28, RT-PCR) PMID:25863250
- Psme1: (TS28, knock-in reporter) PMID:24194600
- Ptbp1: (TS24, knock-in reporter) PMID:21423341
- Ptma: (TS28, knock-in reporter) PMID:24194600; (TS26, RNA in situ) PMID:8866647; 1 more
- Ptms: (TS28, knock-in reporter) PMID:24194600
- Ptpdc1 (protein tyrosine phosphatase domain containing 1): (TS28, knock-in reporter) PMID:24194600
- Ptprm: (TS26, RNA in situ) PMID:9510027
- Ptprs: (TS28, knock-in reporter) PMID:24194600
- Pts: (TS28, knock-in reporter) PMID:24194600
- Pum2 (pumilio RNA-binding family member 2): (TS28, knock-in reporter) PMID:24194600
- Pygl: (TS26, RT-PCR) PMID:31693883; (TS22, RT-PCR) PMID:31693883; 3 more
- Pygo2: (TS28, knock-in reporter) PMID:24194600
- R3hdm1: (TS28, knock-in reporter) PMID:24194600
- Rab11fip5: (TS28, knock-in reporter) PMID:24194600
- Rabac1: (TS28, knock-in reporter) PMID:24194600
- Rabl6: (TS28, knock-in reporter) PMID:24194600
- Ranbp2: (TS28, knock-in reporter) PMID:24194600
- Rapgef1: (TS28, knock-in reporter) PMID:24194600
- Rasa3: (TS28, knock-in reporter) PMID:24194600
- Rasd1 (RAS, dexamethasone-induced 1): (TS28, knock-in reporter) PMID:24194600
- Rbl2 (RB transcriptional corepressor like 2): (TS28, knock-in reporter) PMID:24194600
- Rbm4: (TS27, western) PMID:27535496
- Rbp4: (TS28, knock-in reporter) PMID:24194600
- Rbpms: (TS28, RT-PCR) PMID:40602408
- Rbpms2: (TS28, RT-PCR) PMID:40602408
- Rdx: (TS28, knock-in reporter) PMID:24194600
- Rer1: (TS28, knock-in reporter) PMID:24194600
- Retn: (TS26, RT-PCR) PMID:33732701
- Retnlb: (TS28, northern) PMID:11209052
- Retsat: (TS28, knock-in reporter) PMID:24194600
- Rexo4: (TS28, knock-in reporter) PMID:24194600
- Rgp1: (TS28, knock-in reporter) PMID:24194600
- Ric8b: (TS28, knock-in reporter) PMID:24194600
- Rilp: (TS28, knock-in reporter) PMID:24194600
- Rilpl2: (TS28, knock-in reporter) PMID:24194600
- Rimoc1: (TS28, knock-in reporter) PMID:24194600
- Rin3: (TS28, knock-in reporter) PMID:24194600
- Rint1: (TS28, knock-in reporter) PMID:24194600
- Rmp64: (TS28, knock-in reporter) PMID:24194600
- Rnf10: (TS28, knock-in reporter) PMID:24194600
- Rnf13: (TS28, knock-in reporter) PMID:24194600
- Rnf25: (TS28, knock-in reporter) PMID:24194600
- Rpgrip1l: (TS28, RT-PCR) PMID:18256137
- Rpl29: (TS26, RNA in situ) PMID:10964519
- Rps6ka3: (TS25, RNA in situ) PMID:12711546
- Rras2: (TS28, RT-PCR) PMID:22535521
- Rrp8: (TS28, knock-in reporter) PMID:24194600
- Rtn4ip1: (TS28, knock-in reporter) PMID:24194600
- S100a13: (TS28, RT-PCR) PMID:25863250
- S1pr1: (TS28, northern) PMID:11443127
- S1pr2: (TS28, northern) PMID:11443127
- S1pr3: (TS28, northern) PMID:11443127
- Sacm1l (SAC1 suppressor of actin mutations 1-like (yeast)): (TS28, knock-in reporter) PMID:24194600
- Sart1: (TS28, knock-in reporter) PMID:24194600
- Sbk1: (TS28, knock-in reporter) PMID:24194600
- Scamp5: (TS28, knock-in reporter) PMID:24194600
- Scd1: (TS25, RT-PCR) PMID:31693883; (TS28, RT-PCR) PMID:24876128; 8 more
- Sdc4: (TS28, knock-in reporter) PMID:24194600
- Sdha: (TS28, knock-in reporter) PMID:24194600
- Sdhb: (TS28, knock-in reporter) PMID:24194600
- Sesn1: (TS28, knock-in reporter) PMID:24194600
- Sfxn1: (TS28, knock-in reporter) PMID:24194600
- Sfxn5 (sideroflexin 5): (TS28, knock-in reporter) PMID:24194600
- Sgpl1: (TS28, knock-in reporter) PMID:24194600
- Sgta: (TS28, knock-in reporter) PMID:24194600
- Sik1: (TS28, knock-in reporter) PMID:24194600
- Sipa1l1: (TS28, knock-in reporter) PMID:24194600
- Sirt3: (TS28, knock-in reporter) PMID:24194600; (TS26, RT-PCR) PMID:18719589; 1 more
- Slc1a3: (TS28, knock-in reporter) PMID:24194600
- Slc25a21: (TS28, RT-PCR) PMID:19825180
- Slc2a4 (solute carrier family 2 (facilitated glucose transporter), member 4): (TS26, northern) PMID:11940593; (TS27, northern) PMID:11940593; 2 more
- Slc39a7: (TS28, knock-in reporter) PMID:24194600
- Slc50a1: (TS28, knock-in reporter) PMID:24194600
- Slc75a1: (TS28, knock-in reporter) PMID:24194600
- Smarcd2: (TS28, knock-in reporter) PMID:24194600
- Smurf1: (TS28, knock-in reporter) PMID:24194600
- Snai2: (TS28, knock-in reporter) PMID:24194600
- Snapin: (TS28, knock-in reporter) PMID:24194600
- Sncg: (TS28, western) PMID:18424589
- Snx18: (TS28, knock-in reporter) PMID:24194600
- Snx27: (TS28, knock-in reporter) PMID:24194600
- Snx3: (TS28, knock-in reporter) PMID:24194600
- Socs1: (TS28, knock-in reporter) PMID:24194600
- Sod2: (TS24, RNA in situ) PMID:21710439; (TS24, immunohistochemistry) PMID:21710439; 4 more
- Sorl1: (TS28, knock-in reporter) PMID:24194600
- Sort1: (TS28, knock-in reporter) PMID:24194600
- Sostdc1: (TS28, knock-in reporter) PMID:24194600
- Sox18: (TS28, knock-in reporter) PMID:24194600
- Spata6: (TS28, RT-PCR) PMID:12652657
- Spin1: (TS28, knock-in reporter) PMID:24194600
- Spint1: (TS28, RT-PCR) PMID:20152175
- Spint2: (TS28, RT-PCR) PMID:20152175
- Srsf6: (TS27, RT-PCR) PMID:27535496; (TS27, western) PMID:27535496
- Ssbp2: (TS28, knock-in reporter) PMID:24194600
- St14: (TS28, RT-PCR) PMID:20152175
- Stag1: (TS25, immunohistochemistry) PMID:22415368
- Stag2: (TS25, immunohistochemistry) PMID:22415368
- Stam2: (TS26, knock-in reporter) PMID:22143071; (TS24, knock-in reporter) PMID:22143071; 1 more
- Stbd1: (TS23, RT-PCR) PMID:31693883; (TS26, RT-PCR) PMID:31693883; 4 more
- Stim2: (TS28, knock-in reporter) PMID:24194600
- Stk16: (TS26, RNA in situ) PMID:9817935
- Stk38: (TS28, knock-in reporter) PMID:24194600
- Strn3 (striatin, calmodulin binding protein 3): (TS28, knock-in reporter) PMID:24194600
- Stx16: (TS28, knock-in reporter) PMID:24194600
- Sulf1: (TS25, RNA in situ) PMID:17593974; (TS23, RNA in situ) PMID:17593974
- Sumf1: (TS28, knock-in reporter) PMID:24194600
- Sumo1: (TS28, knock-in reporter) PMID:24194600
- Sun2: (TS28, knock-in reporter) PMID:24194600
- Synm: (TS28, knock-in reporter) PMID:24194600
- Tacc3: (TS25, RNA in situ) PMID:11025203
- Tada1: (TS28, knock-in reporter) PMID:24194600
- Taf7l: (TS28, RT-PCR) PMID:24876128
- Tbkbp1: (TS28, knock-in reporter) PMID:24194600
- Tdg: (TS26, RNA in situ) PMID:9794235
- Tex2: (TS28, knock-in reporter) PMID:24194600
- Tfam: (TS27, northern) PMID:11940593; (TS25, northern) PMID:11940593; 1 more
- Tfap2a: (TS25, RT-PCR) PMID:20660060; (TS26, RT-PCR) PMID:20660060; 1 more
- Tfdp1: (TS24, RNA in situ) PMID:9000141
- Tfe3: (TS28, RT-PCR) PMID:12652657
- Thbd: (TS28, knock-in reporter) PMID:24194600
- Thra: (TS26, northern) PMID:11940593; (TS25, northern) PMID:11940593; 2 more
- Thrb: (TS27, northern) PMID:11940593; (TS25, northern) PMID:11940593; 1 more
- Timm10b: (TS28, knock-in reporter) PMID:24194600
- Timp3: (TS28, knock-in reporter) PMID:24194600
- Tm4sf4: (TS28, knock-in reporter) PMID:24194600
- Tmco6: (TS28, knock-in reporter) PMID:24194600
- Tmem106b: (TS28, knock-in reporter) PMID:24194600
- Tmem160: (TS28, RT-PCR) PMID:25863250
- Tmem184b: (TS28, knock-in reporter) PMID:24194600
- Tmem222: (TS28, knock-in reporter) PMID:24194600
- Tmprss2: (TS28, RT-PCR) PMID:20152175
- Tmub2: (TS28, knock-in reporter) PMID:24194600
- Tnfrsf1a: (TS28, knock-in reporter) PMID:24194600
- Tnks2: (TS28, knock-in reporter) PMID:24194600
- Tnni2: (TS28, RT-PCR) PMID:25863250; (TS28, knock-in reporter) PMID:24194600
- Toe1: (TS28, knock-in reporter) PMID:24194600
- Tor1aip1: (TS28, knock-in reporter) PMID:24194600
- Tpcn1: (TS28, knock-in reporter) PMID:24194600
- Trappc2 (trafficking protein particle complex 2): (TS28, knock-in reporter) PMID:24194600
- Trim24: (TS26, RNA in situ) PMID:10525195
- Trip4: (TS25, RNA in situ) PMID:26924529
- Trmt1l: (TS24, knock-in reporter) PMID:17198746
- Trp53: (TS24, RNA in situ) PMID:1821855; (TS26, RNA in situ) PMID:1821855
- Tspan18: (TS28, knock-in reporter) PMID:24194600
- Txnip: (TS28, knock-in reporter) PMID:24194600
- Ubash3a: (TS28, knock-in reporter) PMID:24194600
- Ube2a: (TS28, knock-in reporter) PMID:24194600
- Ube2b: (TS28, knock-in reporter) PMID:24194600
- Ube2o: (TS28, knock-in reporter) PMID:24194600
- Ube3c: (TS28, knock-in reporter) PMID:24194600
- Ucp1: (TS28, knock-in reporter) PMID:24194600; (TS25, immunohistochemistry) PMID:31693883; 45 more
- Ucp2: (TS28, RT-PCR) PMID:20399150; (TS26, northern) PMID:9559644
- Ucp3: (TS28, RT-PCR) PMID:20399150; (TS28, northern) PMID:9559644
- Uqcr11: (TS28, RT-PCR) PMID:25863250
- Usp2: (TS28, knock-in reporter) PMID:24194600
- Usp38: (TS28, knock-in reporter) PMID:24194600
- Vcl: (TS28, western) PMID:37773757
- Vegfa: (TS28, western) PMID:12032352
- Vegfb: (TS28, RNA in situ) PMID:8602835; (TS28, knock-in reporter) PMID:24194600; 2 more
- Vim: (TS28, western) PMID:37773757
- Vti1a (vesicle transport through interaction with t-SNAREs 1A): (TS28, knock-in reporter) PMID:24194600
- Vwa1: (TS28, knock-in reporter) PMID:24194600
- Washc3: (TS28, knock-in reporter) PMID:24194600
- Wbp1l: (TS28, knock-in reporter) PMID:24194600
- Wdr12: (TS28, knock-in reporter) PMID:24194600
- Whamm (WAS protein homolog associated with actin, golgi membranes and microtubules): (TS28, knock-in reporter) PMID:24194600
- Wnt11: (TS28, knock-in reporter) PMID:24194600
- Wtip: (TS28, knock-in reporter) PMID:24194600
- Xbp1: (TS26, RNA in situ) PMID:7693055; (TS24, RNA in situ) PMID:7693055
- Xpnpep3: (TS28, knock-in reporter) PMID:24194600
- Xrcc3: (TS28, knock-in reporter) PMID:24194600
- Ypel3: (TS28, knock-in reporter) PMID:24194600
- Zbed4 (zinc finger, BED type containing 4): (TS28, knock-in reporter) PMID:24194600
- Zbtb4: (TS28, knock-in reporter) PMID:24194600
- Zbtb43: (TS28, knock-in reporter) PMID:24194600
- Zbtb46 (zinc finger and BTB domain containing 46): (TS28, knock-in reporter) PMID:24194600
- Zbtb5: (TS28, knock-in reporter) PMID:24194600
- Zfp106: (TS28, northern) PMID:15656981; (TS24, RNA in situ) PMID:15656981
- Zfp346: (TS28, knock-in reporter) PMID:24194600
- Zfp609: (TS28, knock-in reporter) PMID:24194600
- Zhx3: (TS28, knock-in reporter) PMID:24194600
- Zic1 (zinc finger protein of the cerebellum 1): (TS26, RT-PCR) PMID:18719589; (TS28, RT-PCR) PMID:18719589
- Zwilch: (TS28, knock-in reporter) PMID:24194600
- Zzef1: (TS28, knock-in reporter) PMID:24194600
